# Singlet-1 iModulon

Organism: Pseudomonas aeruginosa PAO1
Source: iModulonDB, dataset precise411
Method: independent component analysis of an RNA expression compendium
Expression variance explained: 0.07%

Member genes:
- PA0522: hypothetical protein [Function unknown]

Category: Singlet
